# PMC5364060-NIHMS808256-supplement-supp table1.xlsx-LS Pathways Up - Genes-Xenobiotic Metabolism

Organism: Homo sapiens
Source: Enrichr library Rummagene signatures
Set type: gene sets mined from supplementary tables of open-access papers
Resource: https://rummagene.com/

Labelled up (44):
ABCC2 ABCC3 ABCD2 ACO2 ACSM1 AHCY AKR1C1 AKR1C2 AKR1C3 AKR1C4 ALDH2 AOX1 ARG1 BLVRB CA2 CD36 CRP CYP27A1 CYP2C18 CYP4F3 DDAH2 F11 FAS G6PC1 GCKR
GCNT2 HMOX1 IGF1 ITIH1 ITIH4 LEAP2 NDRG2 PDK4 PGD PMM1 PTGDS PTGES RETSAT SAR1B SLC1A5 SLC22A1 TAT TMEM176B TPST1

Study: PMC5364060
